# Macular Degeneration

Organism: Homo sapiens
Source: Harmonizome dataset HuGE Navigator Gene-Phenotype Associations
Set type: phenotype
Association: gene-phenotype associations by automated GWAS curation
Measurement: genetic association by text-mining

A retinal degeneration characterized by gradual deterioration of light-sensing cells in the tissues at the back of the eye; symptoms include vision loss. (Human Disease Ontology, DOID_4448)

Genes (148):
- A2M (alpha-2-macroglobulin)
- ABCA1 (ATP binding cassette subfamily A member 1)
- ABCA4 (ATP binding cassette subfamily A member 4)
- ACE (angiotensin I converting enzyme)
- AGT (angiotensinogen)
- AHR (aryl hydrocarbon receptor)
- AMD1 (adenosylmethionine decarboxylase 1)
- APOE (apolipoprotein E)
- APP (amyloid beta precursor protein)
- ARMS2 (age-related maculopathy susceptibility 2)
- ASPM (assembly factor for spindle microtubules)
- BEST1 (bestrophin 1)
- C1QTNF1 (C1q and TNF related 1)
- C1QTNF5 (C1q and TNF related 5)
- C2 (complement C2)
- C3 (complement C3)
- C3AR1 (complement C3a receptor 1)
- C4BPA (complement component 4 binding protein alpha)
- C4BPB (complement component 4 binding protein beta)
- C5 (complement C5)
- C5AR1 (complement C5a receptor 1)
- C6 (complement C6)
- C7 (complement C7)
- C8A (complement C8 alpha chain)
- C8B (complement C8 beta chain)
- C9 (complement C9)
- CAPN10 (calpain 10)
- CAT (catalase)
- CC2D1A (coiled-coil and C2 domain containing 1A)
- CCL2 (C-C motif chemokine ligand 2)
- CD36 (CD36 molecule (CD36 blood group))
- CD46 (CD46 molecule)
- CD55 (CD55 molecule (Cromer blood group))
- CD59 (CD59 molecule (CD59 blood group))
- CETP (cholesteryl ester transfer protein)
- CFB (complement factor B)
- CFH (complement factor H)
- CFHR1 (complement factor H related 1)
- CFHR2 (complement factor H related 2)
- CFHR3 (complement factor H related 3)
- CFHR4 (complement factor H related 4)
- CFHR5 (complement factor H related 5)
- CFI (complement factor I)
- CKB (creatine kinase B)
- CLU (clusterin)
- CR1 (complement C3b/C4b receptor 1 (Knops blood group))
- CR2 (complement C3d receptor 2)
- CRP (C-reactive protein)
- CST3 (cystatin C)
- CX3CR1 (C-X3-C motif chemokine receptor 1)
- CXCL8 (C-X-C motif chemokine ligand 8)
- CYP1A1 (cytochrome P450 family 1 subfamily A member 1)
- CYP1A2 (cytochrome P450 family 1 subfamily A member 2)
- CYP2D6 (cytochrome P450 family 2 subfamily D member 6 (gene/pseudogene))
- CYP2E1 (cytochrome P450 family 2 subfamily E member 1)
- CYP3A5 (cytochrome P450 family 3 subfamily A member 5)
- CYP46A1 (cytochrome P450 family 46 subfamily A member 1)
- EFEMP1 (EGF-like fibulin extracellular matrix protein 1)
- ELAVL4 (ELAV like RNA binding protein 4)
- ELN (elastin)
- ELOVL4 (ELOVL fatty acid elongase 4)
- EPHX1 (epoxide hydrolase 1)
- ERCC2 (ERCC excision repair 2, TFIIH core complex helicase subunit)
- ERCC6 (ERCC excision repair 6, chromatin remodeling factor)
- ESR1 (estrogen receptor 1)
- F13A1 (coagulation factor XIII A chain)
- F13B (coagulation factor XIII B chain)
- F2 (coagulation factor II, thrombin)
- F5 (coagulation factor V)
- FADS1 (fatty acid desaturase 1)
- FBLN5 (fibulin 5)
- FGA (fibrinogen alpha chain)
- FGB (fibrinogen beta chain)
- FGG (fibrinogen gamma chain)
- FSCN2 (fascin actin-bundling protein 2, retinal)
- GNB3 (G protein subunit beta 3)
- GPX1 (glutathione peroxidase 1)
- GSTM1 (glutathione S-transferase mu 1)
- GSTP1 (glutathione S-transferase pi 1)
- GSTT1 (glutathione S-transferase theta 1)
- HFE (homeostatic iron regulator)
- HLA-A (major histocompatibility complex, class I, A)
- HLA-B (major histocompatibility complex, class I, B)
- HLA-DQB1 (major histocompatibility complex, class II, DQ beta 1)
- HLA-DRB1 (major histocompatibility complex, class II, DR beta 1)
- HMCN1 (hemicentin 1)
- HTR1A (5-hydroxytryptamine receptor 1A)
- HTRA1 (HtrA serine peptidase 1)
- IL10 (interleukin 10)
- IL18 (interleukin 18)
- IL1A (interleukin 1 alpha)
- IL1B (interleukin 1 beta)
- IL6 (interleukin 6)
- ITGAM (integrin subunit alpha M)
- ITGB2 (integrin subunit beta 2)
- KDR (kinase insert domain receptor)
- LAMB3 (laminin subunit beta 3)
- LAMC1 (laminin subunit gamma 1)
- LAMC2 (laminin subunit gamma 2)
- LIPC (lipase C, hepatic type)
- LPL (lipoprotein lipase)
- LRP6 (LDL receptor related protein 6)
- MASP1 (MBL associated serine protease 1)
- MASP2 (MBL associated serine protease 2)
- MBL2 (mannose binding lectin 2)
- MGST1 (microsomal glutathione S-transferase 1)
- MMP2 (matrix metallopeptidase 2)
- MMP3 (matrix metallopeptidase 3)
- MMP9 (matrix metallopeptidase 9)
- MT-ND2 (mitochondrially encoded NADH dehydrogenase 2)
- MTHFR (methylenetetrahydrofolate reductase)
- MTR (5-methyltetrahydrofolate-homocysteine methyltransferase)
- MTRR (5-methyltetrahydrofolate-homocysteine methyltransferase reductase)
- NAT2 (N-acetyltransferase 2)
- NELFE (negative elongation factor complex member E)
- NOS2 (nitric oxide synthase 2)
- NOS3 (nitric oxide synthase 3)
- NPY (neuropeptide Y)
- OGG1 (8-oxoguanine DNA glycosylase)
- OSBP2 (oxysterol binding protein 2)
- PARP1 (poly(ADP-ribose) polymerase 1)
- PLEKHA1 (pleckstrin homology domain containing A1)
- PON1 (paraoxonase 1)
- PRPH2 (peripherin 2)
- PSEN1 (presenilin 1)
- PSEN2 (presenilin 2)
- PTPN22 (protein tyrosine phosphatase non-receptor type 22)
- RET (ret proto-oncogene)
- RFX5 (regulatory factor X5)
- RORA (RAR related orphan receptor A)
- SCARB1 (scavenger receptor class B member 1)
- SELE (selectin E)
- SERPINA3 (serpin family A member 3)
- SERPINF1 (serpin family F member 1)
- SERPING1 (serpin family G member 1)
- SKIC2 (SKI2 subunit of superkiller complex)
- SOD2 (superoxide dismutase 2)
- TCF7L2 (transcription factor 7 like 2)
- TF (transferrin)
- TIMP3 (TIMP metallopeptidase inhibitor 3)
- TLR3 (toll like receptor 3)
- TLR4 (toll like receptor 4)
- TLR7 (toll like receptor 7)
- TNMD (tenomodulin)
- VEGFA (vascular endothelial growth factor A)
- VLDLR (very low density lipoprotein receptor)
- VTN (vitronectin)
- XRCC1 (X-ray repair cross complementing 1)
